# decreased interleukin-4 secretion

Organism: Mus musculus (genes given as human orthologs)
Source: Harmonizome dataset MPO Gene-Phenotype Associations
Set type: phenotype
Association: gene-phenotype associations from phenotyping studies of knockout mice
Measurement: association by various assays depending on phenotype

reduction in the production or release of a soluble factor produced by activated T-cells that induces the expression of MHC class II genes and FC receptors on B-cells and causes their proliferation and differentiation; it also acts on T-cells, mast cells and several other hematopoietic lineage cells (Mammalian Phenotype Ontology, MP_0008700)

Genes (60):
- ARHGEF5 (Rho guanine nucleotide exchange factor 5)
- B2M (beta-2-microglobulin)
- BATF (basic leucine zipper ATF-like transcription factor)
- C3AR1 (complement C3a receptor 1)
- CADM1 (cell adhesion molecule 1)
- CCL13 (C-C motif chemokine ligand 13)
- CCR4 (C-C motif chemokine receptor 4)
- CCR6 (C-C motif chemokine receptor 6)
- CCRL2 (C-C motif chemokine receptor like 2)
- CD1D (CD1d molecule)
- CD28 (CD28 molecule)
- CHI3L1 (chitinase 3 like 1)
- CLEC10A (C-type lectin domain containing 10A)
- CLNK (cytokine dependent hematopoietic cell linker)
- CXCL16 (C-X-C motif chemokine ligand 16)
- EBI3 (Epstein-Barr virus induced 3)
- FPR2 (formyl peptide receptor 2)
- GADD45B (growth arrest and DNA damage inducible beta)
- GATA3 (GATA binding protein 3)
- GIMAP1-GIMAP5 (GIMAP1-GIMAP5 readthrough)
- ICOS (inducible T cell costimulator)
- ICOSLG (inducible T cell costimulator ligand)
- IL13 (interleukin 13)
- IL13RA2 (interleukin 13 receptor subunit alpha 2)
- IL1B (interleukin 1 beta)
- IL20RB (interleukin 20 receptor subunit beta)
- IL21R (interleukin 21 receptor)
- IL25 (interleukin 25)
- IL2RG (interleukin 2 receptor subunit gamma)
- IL33R (interleukin 33 receptor)
- IL4 (interleukin 4)
- IL4R (interleukin 4 receptor)
- IL6ST (interleukin 6 cytokine family signal transducer)
- MAF (MAF bZIP transcription factor)
- MAP4K3 (mitogen-activated protein kinase kinase kinase kinase 3)
- MGAT5 (alpha-1,6-mannosylglycoprotein 6-beta-N-acetylglucosaminyltransferase)
- MIR155 (microRNA 155)
- NFATC1 (nuclear factor of activated T cells 1)
- NFATC2 (nuclear factor of activated T cells 2)
- NFATC2IP (nuclear factor of activated T cells 2 interacting protein)
- NFIL3 (nuclear factor, interleukin 3 regulated)
- NFKB1 (nuclear factor kappa B subunit 1)
- ORAI1 (ORAI calcium release-activated calcium modulator 1)
- PPP3CA (protein phosphatase 3 catalytic subunit alpha)
- PRKCQ (protein kinase C theta)
- RAD50 (RAD50 double strand break repair protein)
- RBPJ (recombination signal binding protein for immunoglobulin kappa J region)
- RFTN1 (raftlin, lipid raft linker 1)
- RNF128 (ring finger protein 128)
- RSAD2 (radical S-adenosyl methionine domain containing 2)
- SASH3 (SAM and SH3 domain containing 3)
- SLAMF6 (SLAM family member 6)
- STAT6 (signal transducer and activator of transcription 6)
- TNFRSF9 (TNF receptor superfamily member 9)
- TNFSF11 (TNF superfamily member 11)
- TNFSF14 (TNF superfamily member 14)
- TNFSF4 (TNF superfamily member 4)
- VAV1 (vav guanine nucleotide exchange factor 1)
- VIPR2 (vasoactive intestinal peptide receptor 2)
- VTCN1 (V-set domain containing T cell activation inhibitor 1)

Link: http://www.informatics.jax.org/searches/Phat.cgi?id=MP:0008700
